# CHD1 (chromodomain helicase DNA binding protein 1) (part 1 of 4)

Organism: Homo sapiens
Source: TFLink, small- and large-scale evidence

Targets (13563):
A1BG, AAAS, AACS, AADAT, AAGAB, AAK1, AAMDC, AAMP, AANAT, AAR2, AARD, AARS1, AARS2, AARSD1, AASDH, AASDHPPT, AASS, AATF, ABCA1, ABCA2, ABCA3, ABCA4, ABCA5, ABCA6, ABCA7,
ABCA9, ABCB10, ABCB4, ABCB6, ABCB7, ABCB8, ABCB9, ABCC1, ABCC10, ABCC11, ABCC2, ABCC3, ABCC4, ABCC5, ABCC8, ABCC9, ABCD1, ABCD3, ABCD4, ABCE1, ABCF1, ABCF2, ABCF3, ABCG4, ABHD1,
ABHD10, ABHD11, ABHD12, ABHD12B, ABHD13, ABHD14A, ABHD14A-ACY1, ABHD14B, ABHD15, ABHD16A, ABHD17A, ABHD17B, ABHD18, ABHD2, ABHD3, ABHD4, ABHD5, ABHD6, ABI1, ABI2, ABI3, ABITRAM, ABL1, ABL2, ABLIM1,
ABLIM2, ABLIM3, ABR, ABRACL, ABRAXAS2, ABT1, ABTB1, ABTB2, ABTB3, ACAA1, ACAA2, ACACA, ACACB, ACAD10, ACAD11, ACAD8, ACAD9, ACADL, ACADM, ACADSB, ACADVL, ACAN, ACAP2, ACAP3, ACAT1,
ACAT2, ACBD3, ACBD4, ACBD5, ACBD6, ACBD7, ACCS, ACD, ACER2, ACER3, ACIN1, ACKR2, ACLY, ACO1, ACO2, ACOT1, ACOT11, ACOT12, ACOT13, ACOT2, ACOT7, ACOT8, ACOT9, ACOX1, ACOX3,
ACOXL, ACP1, ACP2, ACP3, ACP6, ACSF2, ACSF3, ACSL3, ACSL4, ACSM3, ACSS2, ACSS3, ACTA1, ACTA2, ACTB, ACTG1, ACTL10, ACTL6A, ACTMAP, ACTN1, ACTN3, ACTN4, ACTR10, ACTR1A, ACTR1B,
ACTR2, ACTR3, ACTR3B, ACTR3C, ACTR5, ACTR6, ACTR8, ACTRT3, ACVR1, ACVR1C, ACVR2A, ACVR2B, ACVRL1, ACY1, ACYP1, ACYP2, ADA, ADA2, ADAM10, ADAM11, ADAM15, ADAM17, ADAM18, ADAM19, ADAM22,
ADAM23, ADAM28, ADAM29, ADAM33, ADAM8, ADAM9, ADAMTS1, ADAMTS10, ADAMTS14, ADAMTS15, ADAMTS16, ADAMTS17, ADAMTS18, ADAMTS19, ADAMTS2, ADAMTS20, ADAMTS3, ADAMTS4, ADAMTS5, ADAMTS6, ADAMTS7, ADAMTS9, ADAMTSL1, ADAMTSL2, ADAMTSL3,
ADAMTSL4, ADAMTSL5, ADAP2, ADAR, ADARB1, ADARB2, ADAT1, ADAT2, ADAT3, ADCK1, ADCK2, ADCK5, ADCY1, ADCY2, ADCY3, ADCY4, ADCY6, ADCY7, ADCY8, ADCY9, ADCYAP1, ADD1, ADD2, ADD3, ADGRA2,
ADGRA3, ADGRB1, ADGRB2, ADGRB3, ADGRD2, ADGRE2, ADGRE3, ADGRE5, ADGRF2P, ADGRF3, ADGRG2, ADGRG3, ADGRG4, ADGRG6, ADGRL2, ADGRL3, ADGRL4, ADGRV1, ADH5, ADHFE1, ADI1, ADIPOR1, ADIPOR2, ADIRF, ADISSP,
ADK, ADM, ADM2, ADM5, ADNP, ADNP2, ADO, ADORA1, ADORA2A, ADORA2B, ADPGK, ADPRH, ADPRHL1, ADPRM, ADPRS, ADRA1A, ADRA1D, ADRA2A, ADRA2B, ADRB1, ADRM1, ADSL, ADSS1, ADSS2, AEBP2,
AEN, AFAP1L2, AFDN, AFF1, AFF3, AFF4, AFG1L, AFG2A, AFG2B, AFG3L2, AFMID, AFTPH, AGA, AGAP1, AGAP2, AGAP3, AGBL5, AGFG1, AGFG2, AGGF1, AGK, AGL, AGMAT, AGO1, AGO2,
AGO3, AGO4, AGPAT1, AGPAT2, AGPAT3, AGPAT4, AGPAT5, AGPS, AGR2, AGRN, AGTPBP1, AGTRAP, AHCTF1, AHCY, AHCYL1, AHCYL2, AHDC1, AHI1, AHNAK, AHNAK2, AHR, AHRR, AHSA1, AHSA2P, AIDA,
AIF1, AIF1L, AIFM1, AIFM2, AIFM3, AIG1, AIM2, AIMP1, AIMP2, AIP, AIPL1, AIRIM, AJM1, AJUBA, AK1, AK2, AK3, AK4, AK5, AK6, AK7, AK8, AK9, AKAIN1, AKAP1,
AKAP10, AKAP11, AKAP12, AKAP13, AKAP17A, AKAP19, AKAP3, AKAP5, AKAP6, AKAP7, AKAP8, AKAP8L, AKAP9, AKIP1, AKIRIN1, AKIRIN2, AKNAD1, AKR1A1, AKR1B1, AKR1B10, AKR1B15, AKR1C1, AKR1C3, AKR1D1, AKR1E2,
AKR7A2, AKT1, AKT1S1, AKT2, AKT3, AKTIP, ALAD, ALAS1, ALCAM, ALDH16A1, ALDH18A1, ALDH1A2, ALDH1A3, ALDH1B1, ALDH1L1, ALDH1L2, ALDH2, ALDH3A2, ALDH3B1, ALDH4A1, ALDH5A1, ALDH6A1, ALDH7A1, ALDOA, ALG1,
ALG10, ALG10B, ALG11, ALG12, ALG13, ALG14, ALG1L2, ALG2, ALG3, ALG5, ALG8, ALG9, ALKAL1, ALKAL2, ALKBH1, ALKBH2, ALKBH4, ALKBH5, ALKBH6, ALKBH7, ALKBH8, ALMS1, ALOX12B, ALOX15, ALOX5,
ALOXE3, ALPK1, ALPK2, ALPL, ALS2, ALS2CL, ALX1, ALX3, ALX4, ALYREF, AMACR, AMBRA1, AMD1, AMDHD1, AMDHD2, AMER1, AMFR, AMH, AMIGO1, AMIGO2, AMMECR1, AMMECR1L, AMN, AMN1, AMOTL1,
AMOTL2, AMPD2, AMPD3, AMT, AMZ2, ANAPC1, ANAPC10, ANAPC11, ANAPC13, ANAPC15, ANAPC16, ANAPC2, ANAPC4, ANAPC5, ANAPC7, ANG, ANGEL1, ANGEL2, ANGPT1, ANGPTL2, ANGPTL4, ANGPTL7, ANK1, ANK2, ANK3,
ANKAR, ANKDD1B, ANKEF1, ANKFY1, ANKH, ANKHD1, ANKHD1-EIF4EBP3, ANKIB1, ANKK1, ANKLE2, ANKMY1, ANKMY2, ANKRA2, ANKRD10, ANKRD11, ANKRD12, ANKRD13A, ANKRD13B, ANKRD13C, ANKRD13C-DT, ANKRD13D, ANKRD16, ANKRD17, ANKRD18A, ANKRD18B,
ANKRD2, ANKRD20A8P, ANKRD23, ANKRD24, ANKRD26, ANKRD27, ANKRD28, ANKRD29, ANKRD31, ANKRD33B, ANKRD34A, ANKRD34B, ANKRD36, ANKRD36B, ANKRD36C, ANKRD37, ANKRD39, ANKRD40, ANKRD42, ANKRD44, ANKRD46, ANKRD49, ANKRD50, ANKRD52, ANKRD53,
ANKRD54, ANKRD55, ANKRD60, ANKRD63, ANKRD65, ANKRD9, ANKS1A, ANKS1B, ANKS3, ANKS6, ANKUB1, ANKZF1, ANLN, ANO1, ANO10, ANO2, ANO4, ANO5, ANO6, ANO7, ANO8, ANO9, ANP32A, ANP32B, ANP32E,
ANTKMT, ANTXR1, ANTXR2, ANTXRL, ANXA1, ANXA11, ANXA2, ANXA2R, ANXA3, ANXA4, ANXA5, ANXA7, ANXA9, AOAH, AOPEP, AOX1, AP1AR, AP1G1, AP1G2, AP1M1, AP1M2, AP1S1, AP1S2, AP1S3, AP2A1,
AP2A2, AP2B1, AP2M1, AP2S1, AP3B1, AP3B2, AP3D1, AP3M1, AP3M2, AP3S1, AP3S2, AP4B1, AP4E1, AP4M1, AP4S1, AP5B1, AP5M1, AP5S1, AP5Z1, APAF1, APBA1, APBA2, APBA3, APBB1, APBB1IP,
APBB2, APBB3, APC, APC2, APCDD1, APEH, APELA, APEX1, APEX2, APH1A, APH1B, API5, APIP, APLF, APLP2, APMAP, APOB, APOBEC3C, APOBEC3D, APOBEC3G, APOBEC3H, APOE, APOL6, APOLD1, APOM,
APOO, APOOL, APP, APPBP2, APPL1, APPL2, APRT, APTX, AQP3, AQP4, AQP5, AQP6, AQP7, AQR, AR, ARAF, ARAP1, ARAP2, ARAP3, ARB2A, ARCN1, AREG, AREL1, ARF1, ARF3,
ARF4, ARF5, ARF6, ARFGAP1, ARFGAP2, ARFGEF1, ARFGEF2, ARFGEF3, ARFIP1, ARFIP2, ARFRP1, ARG2, ARGLU1, ARHGAP1, ARHGAP10, ARHGAP11A, ARHGAP11B, ARHGAP12, ARHGAP17, ARHGAP18, ARHGAP19, ARHGAP21, ARHGAP22, ARHGAP23, ARHGAP24,
ARHGAP26, ARHGAP27, ARHGAP28, ARHGAP31, ARHGAP32, ARHGAP39, ARHGAP4, ARHGAP42, ARHGAP44, ARHGAP45, ARHGAP5, ARHGAP6, ARHGAP9, ARHGDIA, ARHGDIG, ARHGEF1, ARHGEF10, ARHGEF10L, ARHGEF11, ARHGEF12, ARHGEF16, ARHGEF17, ARHGEF18, ARHGEF19, ARHGEF2,
ARHGEF25, ARHGEF28, ARHGEF3, ARHGEF37, ARHGEF39, ARHGEF4, ARHGEF40, ARHGEF6, ARHGEF7, ARHGEF9, ARID1A, ARID1B, ARID2, ARID3A, ARID3B, ARID4A, ARID4B, ARID5A, ARID5B, ARIH1, ARIH2, ARIH2OS, ARK2N, ARL1, ARL10,
ARL13B, ARL14EP, ARL15, ARL16, ARL2, ARL2-SNX15, ARL2BP, ARL3, ARL4A, ARL4C, ARL4D, ARL5A, ARL5B, ARL6, ARL6IP1, ARL6IP4, ARL6IP5, ARL6IP6, ARL8A, ARL8B, ARL9, ARLN, ARMC1, ARMC10, ARMC2,
ARMC5, ARMC6, ARMC7, ARMC8, ARMC9, ARMCX2, ARMCX3, ARMCX4, ARMCX5, ARMH1, ARMH3, ARMH4, ARNT, ARNT2, ARPC1A, ARPC1B, ARPC2, ARPC3, ARPC4, ARPC4-TTLL3, ARPC5, ARPC5L, ARPIN, ARPIN-AP3S2, ARPP19,
ARPP21, ARRB1, ARRB2, ARRDC1, ARRDC2, ARRDC3, ARRDC4, ARSA, ARSB, ARSD, ARSG, ARSJ, ARSK, ART5, ARV1, ARVCF, ARX, AS3MT, ASAH1, ASAP1, ASAP2, ASAP3, ASB1, ASB13, ASB15,
ASB16, ASB2, ASB3, ASB4, ASB6, ASB7, ASB8, ASCC1, ASCC2, ASCC3, ASCL1, ASF1A, ASF1B, ASGR1, ASH1L, ASH2L, ASIC1, ASIC2, ASIC3, ASIC4, ASMTL, ASNS, ASPH, ASPHD1, ASPHD2,
ASPM, ASPNAT, ASPSCR1, ASS1, ASTE1, ASTL, ASTN1, ASTN2, ASXL1, ASXL2, ASXL3, ASZ1, ATAD1, ATAD2, ATAD2B, ATAD3A, ATAD3B, ATAD5, ATAT1, ATE1, ATF1, ATF2, ATF3, ATF4, ATF5,
ATF6, ATF6B, ATF7, ATF7-NPFF, ATF7IP, ATF7IP2, ATG10, ATG101, ATG12, ATG13, ATG14, ATG16L1, ATG16L2, ATG2A, ATG2B, ATG3, ATG4A, ATG4B, ATG4C, ATG4D, ATG5, ATG7, ATG9A, ATG9B, ATIC,
ATL1, ATL2, ATL3, ATM, ATMIN, ATN1, ATOH1, ATOH8, ATOSA, ATOSB, ATOX1, ATP10A, ATP10D, ATP11A, ATP11B, ATP11C, ATP13A1, ATP13A2, ATP13A3, ATP13A4, ATP1A1, ATP1A2, ATP1A3, ATP1B1, ATP1B2,
ATP1B3, ATP1B4, ATP23, ATP2A1, ATP2A2, ATP2A3, ATP2B1, ATP2B4, ATP2C1, ATP2C2, ATP5F1A, ATP5F1B, ATP5F1C, ATP5F1D, ATP5F1E, ATP5IF1, ATP5MC1, ATP5MC2, ATP5ME, ATP5MF, ATP5MF-PTCD1, ATP5MG, ATP5MK, ATP5PB, ATP5PD,
ATP5PF, ATP5PO, ATP6AP1, ATP6AP1L, ATP6V0A1, ATP6V0A2, ATP6V0B, ATP6V0C, ATP6V0D1, ATP6V0E1, ATP6V0E2, ATP6V1A, ATP6V1B2, ATP6V1C1, ATP6V1C2, ATP6V1D, ATP6V1E1, ATP6V1E2, ATP6V1F, ATP6V1G1, ATP6V1G2, ATP6V1G2-DDX39B, ATP6V1H, ATP7A, ATP7B,
ATP8A1, ATP8A2, ATP8B1, ATP8B2, ATP8B3, ATP8B4, ATP9A, ATP9B, ATPAF1, ATPAF2, ATPSCKMT, ATR, ATRAID, ATRIP, ATRN, ATRNL1, ATRX, ATXN1, ATXN1L, ATXN2, ATXN2L, ATXN7, ATXN7L1, ATXN7L3, ATXN7L3B,
AUH, AUNIP, AUP1, AURKA, AURKAIP1, AURKB, AURKC, AUTS2, AVEN, AVL9, AVPI1, AVPR1A, AVPR1B, AXDND1, AXIN1, AXIN2, AXL, AZI2, AZIN1, AZIN2, AZU1, B2M, B3GALNT1, B3GALNT2, B3GALT4,
B3GALT6, B3GAT1, B3GAT2, B3GAT3, B3GLCT, B3GNT2, B3GNT3, B3GNT4, B3GNT5, B4GALNT1, B4GALNT2, B4GALNT4, B4GALT1, B4GALT2, B4GALT3, B4GALT4, B4GALT5, B4GALT6, B4GALT7, B4GAT1, B9D1, B9D2, BAALC, BABAM1, BABAM2,
BACE1, BACH1, BACH2, BAD, BAG1, BAG2, BAG3, BAG4, BAG5, BAG6, BAHCC1, BAHD1, BAIAP2, BAIAP2L1, BAIAP2L2, BAIAP3, BAK1, BAMBI, BANF1, BANP, BAP1, BAP18, BARD1, BARHL1, BARHL2,
BARX1, BARX2, BASP1, BATF2, BATF3, BAX, BAZ1A, BAZ1B, BAZ2A, BAZ2B, BBC3, BBIP1, BBLN, BBOF1, BBS1, BBS10, BBS12, BBS2, BBS4, BBS5, BBS7, BBS9, BBX, BCAM, BCAN,
BCAP29, BCAP31, BCAR1, BCAR3, BCAS2, BCAS3, BCAS4, BCAT1, BCAT2, BCCIP, BCDIN3D, BCKDHA, BCKDHB, BCKDK, BCL10, BCL11A, BCL11B, BCL2, BCL2L1, BCL2L11, BCL2L12, BCL2L13, BCL2L14, BCL2L2, BCL3,
BCL6, BCL6B, BCL7A, BCL7B, BCL7C, BCL9, BCL9L, BCLAF1, BCOR, BCORL1, BCR, BCS1L, BDH1, BDKRB1, BDKRB2, BDNF, BDP1, BEAN1, BECN1, BEGAIN, BEND3, BEND4, BEND6, BEND7, BEST1,
BEST2, BEST3, BET1, BET1L, BEX3, BFAR, BFSP1, BHLHA9, BHLHE22, BHLHE23, BHLHE40, BHLHE41, BICC1, BICD1, BICD2, BICDL1, BICDL2, BICRA, BICRAL, BID, BIK, BIN1, BIN3, BIRC2, BIRC3,
BIRC5, BIRC6, BIRC7, BIVM, BIVM-ERCC5, BKGD, BLCAP, BLK, BLM, BLMH, BLNK, BLOC1S1, BLOC1S2, BLOC1S3, BLOC1S4, BLOC1S6, BLTP1, BLTP2, BLTP3A, BLTP3B, BLVRB, BLZF1, BMAL1, BMAL2, BMERB1,
BMF, BMI1, BMP1, BMP2, BMP2K, BMP3, BMP4, BMP6, BMP7, BMP8B, BMPER, BMPR1A, BMPR1B, BMPR2, BMS1, BNC1, BNC2, BNIP1, BNIP2, BNIP3, BNIP3L, BOC, BOD1, BOD1L1, BOLA1,
BOLA3, BOP1, BORA, BORCS5, BORCS7, BORCS7-ASMT, BORCS8, BPGM, BPHL, BPNT1, BPNT2, BPTF, BRAF, BRAP, BRAT1, BRCA1, BRCA2, BRCC3, BRD1, BRD10, BRD2, BRD3, BRD3OS, BRD4, BRD7,
BRD8, BRD9, BRF1, BRF2, BRI3, BRI3BP, BRICD5, BRINP1, BRINP2, BRINP3, BRIP1, BRIX1, BRK1, BRME1, BRMS1, BRMS1L, BROX, BRPF1, BRPF3, BRSK1, BRSK2, BRWD1, BRWD3, BSCL2, BSDC1,
BSG, BSN, BSND, BST2, BTAF1, BTBD1, BTBD10, BTBD18, BTBD19, BTBD3, BTBD6, BTBD7, BTBD8, BTBD9, BTC, BTD, BTF3, BTF3L4, BTG1, BTG2, BTG3, BTG4, BTK, BTN2A1, BTNL9,
BTRC, BUB1, BUB1B, BUB3, BUD13, BUD23, BUD31, BYSL, BZW1, BZW2, C10orf105, C10orf143, C10orf55, C10orf71, C10orf90, C11orf21, C11orf24, C11orf52, C11orf68, C11orf71, C11orf86, C11orf91, C11orf98, C12orf43, C12orf56,
C12orf57, C12orf60, C12orf76, C14orf119, C14orf132, C14orf39, C14orf93, C15orf40, C15orf61, C15orf62, C16orf46, C16orf86, C16orf89, C16orf95, C17orf100, C17orf113, C17orf58, C17orf67, C17orf75, C18orf21, C18orf32, C18orf54, C19orf12, C19orf25, C19orf33,
C19orf38, C19orf44, C19orf47, C19orf48P, C19orf53, C19orf73, C19orf81, C1D, C1GALT1, C1GALT1C1, C1orf116, C1orf122, C1orf159, C1orf167, C1orf174, C1orf198, C1orf21, C1orf216, C1orf232, C1orf35, C1orf50, C1orf52, C1orf53, C1orf54, C1orf56,
C1orf74, C1orf94, C1QBP, C1QC, C1QL1, C1QL2, C1QL3, C1QL4, C1QTNF12, C1QTNF4, C1QTNF6, C1QTNF8, C1QTNF9B, C1RL, C1S, C2, C20orf144, C20orf203, C20orf96, C21orf58, C21orf91, C22orf23, C22orf39, C22orf42, C22orf46P,
C2CD2, C2CD2L, C2CD3, C2CD5, C2orf15, C2orf42, C2orf68, C2orf69, C2orf76, C2orf80, C2orf81, C2orf92, C3orf38, C3orf49, C3orf52, C3orf62, C3orf70, C3orf80, C3orf85, C4BPB, C4orf33, C4orf36, C4orf46, C4orf51, C5AR1,
C5AR2, C5orf15, C5orf22, C5orf24, C5orf34, C5orf47, C5orf52, C5orf67, C6, C6orf120, C6orf132, C6orf136, C6orf141, C6orf15, C6orf47, C6orf52, C6orf58, C6orf62, C7orf25, C8G, C8orf33, C8orf34, C8orf44, C8orf48, C8orf58,
C8orf76, C8orf82, C8orf88, C9, C9orf152, C9orf40, C9orf43, C9orf50, C9orf72, C9orf78, C9orf85, CA11, CA12, CA13, CA14, CA2, CA3, CA4, CA5B, CA7, CA8, CA9, CAAP1, CAB39, CAB39L,
CABCOCO1, CABIN1, CABLES1, CABLES2, CABP1, CABP2, CABP4, CABYR, CACFD1, CACHD1, CACNA1A, CACNA1C, CACNA1D, CACNA1E, CACNA1F, CACNA1G, CACNA1H, CACNA1S, CACNA2D1, CACNA2D3, CACNA2D4, CACNB1, CACNB2, CACNB3, CACNB4,
CACNG6, CACNG7, CACNG8, CACTIN, CACUL1, CACYBP, CAD, CADM1, CADM2, CADM3, CADPS, CADPS2, CAGE1, CALB1, CALCA, CALCOCO1, CALCOCO2, CALCR, CALD1, CALHM5, CALHM6, CALM1, CALM2, CALM3, CALML4,
CALN1, CALR, CALR3, CALU, CALY, CAMK1, CAMK1D, CAMK2A, CAMK2D, CAMK2N1, CAMK2N2, CAMK4, CAMKK2, CAMKMT, CAMLG, CAMSAP1, CAMSAP2, CAMTA1, CAMTA2, CAND1, CAND2, CANT1, CANX, CAP1, CAP2,
CAPG, CAPN1, CAPN10, CAPN14, CAPN15, CAPN2, CAPN5, CAPN6, CAPN7, CAPNS1, CAPRIN1, CAPRIN2, CAPS2, CAPZA1, CAPZA2, CAPZB, CARD10, CARD19, CARD6, CARD9, CARF, CARHSP1, CARINH, CARM1, CARMIL1,
CARMIL2, CARMIL3, CARNMT1, CARNS1, CARS1, CARS2, CARTPT, CASC3, CASD1, CASK, CASKIN2, CASP10, CASP2, CASP3, CASP4, CASP6, CASP7, CASP8, CASP9, CASR, CAST, CASTOR1, CASTOR3P, CAT, CATSPER1,
CATSPERD, CATSPERE, CATSPERG, CATSPERQ, CAV1, CAV2, CAVIN1, CAVIN3, CBARP, CBFA2T2, CBFA2T3, CBFB, CBL, CBLL1, CBLN2, CBLN3, CBR3, CBR4, CBX1, CBX2, CBX3, CBX4, CBX5, CBX6, CBX7,
CBX8, CBY1, CBY2, CC2D1A, CC2D1B, CC2D2A, CC2D2B, CCAR1, CCAR2, CCBE1, CCDC102A, CCDC102B, CCDC106, CCDC107, CCDC110, CCDC112, CCDC117, CCDC12, CCDC120, CCDC121, CCDC122, CCDC124, CCDC125, CCDC126, CCDC127,
CCDC13, CCDC134, CCDC136, CCDC137, CCDC138, CCDC14, CCDC140, CCDC142, CCDC144NL, CCDC146, CCDC148, CCDC149, CCDC15, CCDC154, CCDC157, CCDC159, CCDC163, CCDC167, CCDC169, CCDC170, CCDC171, CCDC172, CCDC174, CCDC177, CCDC18,
CCDC181, CCDC183, CCDC184, CCDC186, CCDC187, CCDC191, CCDC24, CCDC25, CCDC28A, CCDC28A-AS1, CCDC28B, CCDC3, CCDC33, CCDC34, CCDC38, CCDC39, CCDC40, CCDC43, CCDC47, CCDC51, CCDC57, CCDC59, CCDC6, CCDC61, CCDC62,
CCDC63, CCDC66, CCDC68, CCDC69, CCDC7, CCDC71, CCDC71L, CCDC77, CCDC78, CCDC8, CCDC82, CCDC83, CCDC85A, CCDC85B, CCDC85C, CCDC86, CCDC87, CCDC88A, CCDC88B, CCDC88C, CCDC9, CCDC90B, CCDC91, CCDC92, CCDC93,
CCDC97, CCDC9B, CCHCR1, CCKBR, CCL2, CCL21, CCL24, CCL27, CCL7, CCM2, CCM2L, CCN1, CCN2, CCN3, CCN5, CCNA1, CCNA2, CCNB1, CCNB1IP1, CCNB2, CCNB3, CCNC, CCND1, CCND2, CCND3,
CCNDBP1, CCNE1, CCNE2, CCNF, CCNG1, CCNG2, CCNH, CCNI, CCNI2, CCNJ, CCNJL, CCNK, CCNL1, CCNL2, CCNO, CCNQ, CCNT1, CCNT2, CCNY, CCNYL1, CCP110, CCPG1, CCR10, CCRL2, CCS,
CCSAP, CCSER2, CCT2, CCT3, CCT4, CCT5, CCT6A, CCT6B, CCT7, CCT8, CD109, CD151, CD164, CD19, CD200, CD22, CD24, CD244, CD248, CD276, CD2AP, CD2BP2, CD302, CD320, CD33,
CD37, CD4, CD44, CD46, CD47, CD53, CD55, CD58, CD59, CD6, CD63, CD68, CD72, CD74, CD81, CD82, CD83, CD8A, CD8B2, CD9, CD99, CD99L2, CDA, CDADC1, CDC123,
CDC14A, CDC14B, CDC16, CDC20, CDC20B, CDC23, CDC25A, CDC25B, CDC25C, CDC26, CDC27, CDC34, CDC37, CDC37L1, CDC40, CDC42, CDC42BPA, CDC42BPB, CDC42BPG, CDC42EP1, CDC42EP2, CDC42EP3, CDC42EP4, CDC42SE1, CDC42SE2,
CDC45, CDC50A, CDC50B, CDC5L, CDC6, CDC7, CDC73, CDCA2, CDCA3, CDCA4, CDCA5, CDCA7, CDCA7L, CDCA8, CDCP1, CDCP2, CDH1, CDH10, CDH11, CDH13, CDH15, CDH2, CDH20, CDH22, CDH23,
CDH24, CDH26, CDH3, CDH6, CDH7, CDH8, CDHR1, CDHR3, CDIN1, CDIP1, CDIPT, CDK1, CDK11A, CDK11B, CDK12, CDK13, CDK14, CDK16, CDK17, CDK18, CDK19, CDK2, CDK20, CDK2AP1, CDK2AP2,
CDK3, CDK4, CDK5, CDK5R1, CDK5RAP1, CDK5RAP2, CDK5RAP3, CDK6, CDK7, CDK8, CDK9, CDKAL1, CDKL1, CDKL2, CDKL3, CDKL4, CDKL5, CDKN1A, CDKN1B, CDKN1C, CDKN2A, CDKN2AIP, CDKN2B, CDKN2C, CDKN2D,
CDKN3, CDNF, CDO1, CDON, CDPF1, CDR2, CDR2L, CDS1, CDS2, CDT1, CDV3, CDX2, CDYL, CDYL2, CEACAM1, CEACAM5, CEACAM7, CEBPA, CEBPB, CEBPD, CEBPE, CEBPG, CEBPZ, CEBPZOS, CECR2,
CELF1, CELF2, CELF4, CELF6, CELSR1, CELSR2, CELSR3, CEMIP, CEMIP2, CEMP1, CENATAC, CENPA, CENPB, CENPBD1P, CENPC, CENPE, CENPF, CENPH, CENPK, CENPL, CENPM, CENPN, CENPO, CENPP, CENPQ,
CENPS, CENPS-CORT, CENPT, CENPU, CENPV, CENPW, CENPX, CEP104, CEP112, CEP120, CEP126, CEP128, CEP131, CEP135, CEP15, CEP152, CEP162, CEP164, CEP170, CEP170B, CEP19, CEP192, CEP20, CEP250, CEP290,
CEP295, CEP350, CEP41, CEP43, CEP44, CEP55, CEP57, CEP57L1, CEP63, CEP68, CEP70, CEP72, CEP76, CEP78, CEP83, CEP85, CEP89, CEP95, CEP97, CEPT1, CERK, CERKL, CERS2, CERS3, CERS4,
CERS5, CERS6, CERT1, CES2, CETN1, CETN2, CETN3, CFAP119, CFAP144, CFAP157, CFAP161, CFAP184, CFAP20, CFAP206, CFAP20DC, CFAP210, CFAP221, CFAP276, CFAP298, CFAP298-TCP10L, CFAP36, CFAP410, CFAP418, CFAP43, CFAP52,
CFAP54, CFAP57, CFAP58, CFAP61, CFAP68, CFAP69, CFAP70, CFAP74, CFAP77, CFAP90, CFAP96, CFAP97, CFAP97D1, CFAP97D2, CFAP99, CFD, CFDP1, CFHR5, CFL1, CFL2, CFLAR, CFTR, CGAS, CGB7, CGGBP1,
CGN, CGNL1, CGRRF1, CH25H, CHAC1, CHAC2, CHAF1A, CHAF1B, CHAMP1, CHCHD1, CHCHD10, CHCHD2, CHCHD4, CHCHD5, CHCHD6, CHCHD7, CHCT1, CHD1, CHD1L, CHD2, CHD3, CHD4, CHD6, CHD7, CHD8,
CHD9, CHDH, CHEK1, CHEK2, CHERP, CHFR, CHI3L2, CHIA, CHIC1, CHIC2, CHID1, CHKA, CHKB, CHKB-CPT1B, CHL1, CHLSN, CHM, CHML, CHMP1A, CHMP1B, CHMP2A, CHMP2B, CHMP3, CHMP4A, CHMP4B,
CHMP4C, CHMP5, CHMP6, CHMP7, CHN1, CHN2, CHORDC1, CHP1, CHP2, CHPF, CHPF2, CHPT1, CHRAC1, CHRD, CHRM3, CHRNA1, CHRNA3, CHRNA5, CHRNA9, CHRND, CHRNE, CHST10, CHST11, CHST12, CHST14,
CHST15, CHST2, CHST3, CHST7, CHST8, CHST9, CHSY1, CHTF18, CHTF8, CHTOP, CHUK, CHURC1-FNTB, CIAO1, CIAO2A, CIAO2B, CIAO3, CIAPIN1, CIART, CIB1, CIB2, CIBAR1, CIC, CIDEA, CIDEC, CILK1,
CIMAP1B, CIMAP1D, CIMAP3, CIMIP2C, CIMIP5, CIMIP6, CINP, CIP2A, CIPC, CIRBP, CIRSR, CISD1, CISD2, CISD3, CISH, CIT, CITED1, CITED2, CITED4, CIZ1, CKAP2, CKAP2L, CKAP4, CKAP5, CKB,
CKLF, CKLF-CMTM1, CKM, CKS1B, CKS2, CLASP1, CLASP2, CLASRP, CLBA1, CLCC1, CLCF1, CLCN2, CLCN3, CLCN4, CLCN6, CLCN7, CLCNKB, CLDN1, CLDN10, CLDN11, CLDN12, CLDN15, CLDN16, CLDN23, CLDN3,
CLDN4, CLDN6, CLDN7, CLDND1, CLEC11A, CLEC16A, CLEC1B, CLEC2B, CLEC2D, CLEC2L, CLEC4C, CLHC1, CLIC1, CLIC2, CLIC3, CLIC4, CLIC6, CLINT1, CLIP1, CLIP2, CLIP4, CLK1, CLK2, CLK3, CLMB,
CLMP, CLN3, CLN5, CLN6, CLN8, CLNK, CLNS1A, CLOCK, CLP1, CLPB, CLPP, CLPSL1, CLPSL2, CLPTM1, CLPTM1L, CLPX, CLSPN, CLSTN1, CLSTN2, CLSTN3, CLTA, CLTB, CLTC, CLTCL1, CLU,
CLUH, CLVS2, CLYBL, CMAS, CMBL, CMC1, CMC2, CMC4, CMIP, CMPK1, CMPK2, CMSS1, CMTM4, CMTM7, CMTR1, CMTR2, CMYA5, CNBD2, CNBP, CNDP2, CNEP1R1, CNGA1, CNGA3, CNGA4, CNGB1,
CNIH1, CNIH2, CNIH3, CNIH4, CNKSR3, CNMD, CNN1, CNN2, CNN3, CNNM2, CNNM3, CNNM4, CNOT1, CNOT10, CNOT11, CNOT12, CNOT2, CNOT3, CNOT4, CNOT6, CNOT6L, CNOT7, CNOT8, CNOT9, CNP,
CNPPD1, CNPY2, CNPY3, CNPY4, CNR1, CNR2, CNRIP1, CNST, CNTD1, CNTFR, CNTLN, CNTN2, CNTN4, CNTNAP1, CNTNAP2, CNTNAP5, CNTRL, CNTROB, COA1, COA3, COA4, COA5, COA6, COA7, COA8,
COASY, COBL, COBLL1, COCH, COG1, COG2, COG3, COG4, COG5, COG6, COG7, COG8, COIL, COL11A1, COL12A1, COL13A1, COL15A1, COL16A1, COL18A1, COL19A1, COL1A1, COL1A2, COL20A1, COL21A1, COL23A1,
COL25A1, COL26A1, COL27A1, COL2A1, COL4A1, COL4A2, COL4A3, COL4A4, COL4A5, COL4A6, COL5A1, COL5A2, COL5A3, COL6A1, COL6A2, COL7A1, COL8A1, COL9A2, COL9A3, COLEC12, COLGALT1, COLGALT2, COMMD1, COMMD10, COMMD2,
COMMD3, COMMD3-BMI1, COMMD5, COMMD6, COMMD7, COMMD9, COMT, COMTD1, COP1, COPA, COPB1, COPB2, COPE, COPG1, COPG2, COPRS, COPS2, COPS3, COPS4, COPS5, COPS6, COPS7A, COPS7B, COPS8, COPS9,
COPZ1, COPZ2, COQ10A, COQ10B, COQ2, COQ4, COQ5, COQ6, COQ8A, COQ8B, COQ9, CORIN, CORO1A, CORO1B, CORO1C, CORO2A, CORO2B, CORO6, CORO7, CORO7-PAM16, COTL1, COX10, COX11, COX14, COX15,
COX16, COX17, COX18, COX19, COX20, COX4I1, COX5A, COX5B, COX6A1, COX6B1, COX6C, COX7A2, COX7A2L, COX7B, COX7C, COX8A, COXFA4, CPA4, CPAMD8, CPAP, CPD, CPE, CPEB2, CPEB3, CPEB4,
CPED1, CPLANE1, CPLANE2, CPLX1, CPLX2, CPLX3, CPM, CPN1, CPNE1, CPNE2, CPNE3, CPNE5, CPNE7, CPNE8, CPOX, CPPED1, CPQ, CPS1, CPSF1, CPSF2, CPSF3, CPSF4, CPSF6, CPSF7, CPT1A,
CPT1C, CPTP, CPVL, CPXM1, CPZ, CR1, CR1L, CRABP2, CRACD, CRACDL, CRACR2B, CRADD, CRAMP1, CRAT, CRB1, CRB2, CRBN, CRCP, CREB1, CREB3, CREB3L2, CREB3L4, CREB5, CREBBP, CREBL2,
CREBRF, CREBZF, CREG1, CREG2, CRELD1, CRELD2, CREM, CRHBP, CRHR1, CRIM1, CRIP1, CRIP2, CRIP3, CRIPAK, CRIPT, CRIPTO, CRISPLD1, CRISPLD2, CRK, CRKL, CRLF3, CRLS1, CRMP1, CROCC, CROT,
CRPPA, CRTAC1, CRTAP, CRTC1, CRTC2, CRTC3, CRY1, CRYBA2, CRYBG1, CRYBG3, CRYGN, CRYL1, CRYM, CRYZ, CRYZL1, CS, CSAD, CSDE1, CSE1L, CSF1, CSF2RB, CSF3, CSGALNACT1, CSGALNACT2, CSK,
CSKMT, CSMD1, CSMD2, CSMD3, CSNK1A1, CSNK1D, CSNK1E, CSNK1G1, CSNK1G2, CSNK1G3, CSNK2A1, CSNK2A2, CSNK2B, CSPG4, CSPG5, CSPP1, CSRNP1, CSRNP2, CSRNP3, CSRP2, CST9, CSTB, CSTF1, CSTF2, CSTF2T,
CSTF3, CSTPP1, CT62, CT83, CTAGE1, CTBP1, CTBP2, CTBS, CTC1, CTCF, CTCFL, CTDNEP1, CTDP1, CTDSP1, CTDSP2, CTDSPL, CTDSPL2, CTF1, CTH, CTHRC1, CTIF, CTNNA1, CTNNA2, CTNNA3, CTNNAL1,
CTNNB1, CTNNBIP1, CTNNBL1, CTNND1, CTNND2, CTNS, CTPS1, CTPS2, CTR9, CTRB2, CTSA, CTSB, CTSC, CTSD, CTSF, CTSL, CTSS, CTSV, CTSZ, CTTN, CTTNBP2, CTTNBP2NL, CTU1, CTU2, CTXN2,
CTXND1, CUEDC1, CUEDC2, CUL1, CUL2, CUL3, CUL4A, CUL4B, CUL5, CUL7, CUL9, CUTA, CUTC, CUX1, CUX2, CWC15, CWC22, CWC25, CWC27, CWF19L1, CWF19L2, CXCL12, CXCL16, CXCL2, CXCL3,
CXCL5, CXCL6, CXCL8, CXCR3, CXCR4, CXorf38, CXorf58, CXorf65, CXXC1, CXXC4, CXXC5, CYB561, CYB561A3, CYB561D1, CYB561D2, CYB5A, CYB5B, CYB5D1, CYB5D2, CYB5R1, CYB5R2, CYB5R3, CYB5R5, CYBA, CYBC1,
CYBRD1, CYC1, CYCS, CYFIP1, CYFIP2, CYGB, CYLD, CYP11B1, CYP1A1, CYP1B1, CYP20A1, CYP24A1, CYP26A1, CYP26B1, CYP26C1, CYP27B1, CYP27C1, CYP2C8, CYP2E1, CYP2F1, CYP2J2, CYP2R1, CYP2S1, CYP2U1, CYP39A1,
CYP3A5, CYP46A1, CYP4B1, CYP4F22, CYP4F3, CYP4V2, CYP4X1, CYP51A1, CYP7B1, CYREN, CYRIB, CYS1, CYSRT1, CYSTM1, CYTH1, CYTH2, CYTH3, CYTIP, CYYR1, CZIB, D2HGDH, DAAM1, DAAM2, DAB1, DAB2,
DAB2IP, DACH1, DACT1, DACT3, DAD1, DAG1, DAGLA, DAGLB, DALRD3, DAND5, DAO, DAP, DAP3, DAPK1, DAPK2, DAPK3, DARS1, DARS2, DAXX, DAZAP1, DAZAP2, DBF4, DBF4B, DBH, DBI,
DBN1, DBNDD1, DBNDD2, DBNL, DBP, DBR1, DBT, DBX1, DBX2, DCAF1, DCAF10, DCAF11, DCAF12, DCAF13, DCAF15, DCAF16, DCAF17, DCAF4, DCAF5, DCAF6, DCAF7, DCAF8, DCAKD, DCBLD1, DCBLD2,
DCC, DCDC2, DCHS1, DCHS2, DCK, DCLK2, DCLRE1A, DCLRE1B, DCLRE1C, DCN, DCP1A, DCP1B, DCP2, DCPH1, DCPS, DCTD, DCTN1, DCTN3, DCTN4, DCTN5, DCTN6, DCTPP1, DCUN1D1, DCUN1D2, DCUN1D3,
DCUN1D4, DCUN1D5, DCXR, DDA1, DDAH1, DDAH2, DDB1, DDB2, DDHD1, DDHD2, DDI2, DDIAS, DDIT3, DDIT4, DDIT4L, DDOST, DDR1, DDR2, DDRGK1, DDX1, DDX17, DDX18, DDX19A, DDX19B, DDX20,
DDX21, DDX23, DDX24, DDX25, DDX27, DDX28, DDX31, DDX39A, DDX39B, DDX3X, DDX3Y, DDX4, DDX41, DDX42, DDX43, DDX46, DDX47, DDX49, DDX5, DDX50, DDX51, DDX52, DDX54, DDX55, DDX56,
DDX59, DDX6, DDX60L, DEAF1, DECR1, DECR2, DEDD, DEDD2, DEF8, DEFB1, DEFB113, DEFB119, DEGS1, DEK, DELE1, DEMA1, DENND11, DENND1A, DENND1B, DENND2A, DENND2B, DENND2C, DENND2D, DENND3, DENND4A,
DENND4B, DENND4C, DENND5A, DENND5B, DENND6A, DENND6B, DENR, DEPDC1, DEPDC1B, DEPDC4, DEPDC5, DEPDC7, DEPTOR, DERA, DERL1, DERL2, DERL3, DERPC, DESI1, DESI2, DET1, DEUP1, DEXI, DFFA, DFFB,
DGAT1, DGAT2, DGCR2, DGCR6L, DGCR8, DGKA, DGKB, DGKE, DGKG, DGKH, DGKI, DGKK, DGKQ, DGKZ, DGLUCY, DGUOK, DHCR24, DHCR7, DHDDS, DHDH, DHFR, DHFR2, DHODH, DHPS, DHRS1,
DHRS11, DHRS12, DHRS13, DHRS2, DHRS3, DHRS4, DHRS7, DHRS7B, DHRS9, DHRSX, DHTKD1, DHX15, DHX16, DHX29, DHX30, DHX32, DHX33, DHX34, DHX35, DHX36, DHX37, DHX38, DHX40, DHX57, DHX58,
DHX8, DHX9, DIABLO, DIAPH1, DIAPH2, DIAPH3, DICER1, DIDO1, DIMT1, DIO1, DIO3, DIP2A, DIP2B, DIP2C, DIPK1A, DIPK2A, DIRAS1, DIRAS2, DIS3, DIS3L, DIS3L2, DISC1, DISP2, DISP3, DIXDC1,
DKC1, DKFZp434P228, DKK1, DKK3, DKKL1, DLAT, DLC1, DLD, DLEU1, DLG1, DLG2, DLG4, DLG5, DLGAP1, DLGAP3, DLGAP5, DLL1, DLL3, DLL4, DLST, DLX1, DLX2, DLX3, DLX4, DLX5,
DLX6, DMAC2, DMAC2L, DMAP1, DMC1, DMD, DMGDH, DMKN, DMPK, DMRT1, DMRT3, DMRTA1, DMRTA2, DMTF1, DMTN, DMWD, DMXL1, DMXL2, DNAAF1, DNAAF10, DNAAF11, DNAAF19, DNAAF2, DNAAF3, DNAAF4,
DNAAF5, DNAAF6, DNAAF8, DNAAF9, DNAH1, DNAH11, DNAH14, DNAH17, DNAH2, DNAH3, DNAH7, DNAH8, DNAI1, DNAI3, DNAI4, DNAI7, DNAJA1, DNAJA2, DNAJA3, DNAJA4, DNAJB1, DNAJB11, DNAJB12, DNAJB14, DNAJB2,
DNAJB4, DNAJB5, DNAJB6, DNAJB7, DNAJB9, DNAJC1, DNAJC10, DNAJC11, DNAJC13, DNAJC14, DNAJC15, DNAJC16, DNAJC17, DNAJC18, DNAJC19, DNAJC2, DNAJC21, DNAJC22, DNAJC24, DNAJC25, DNAJC25-GNG10, DNAJC27, DNAJC28, DNAJC3, DNAJC30,
DNAJC4, DNAJC5, DNAJC5G, DNAJC6, DNAJC7, DNAJC8, DNAJC9, DNAL1, DNAL4, DNALI1, DNASE1, DNASE1L1, DNASE1L2, DNASE2, DNASE2B, DNER, DNLZ, DNM1, DNM1L, DNM2, DNM3, DNMBP, DNMT1, DNMT3A, DNMT3B,
DNPEP, DNPH1, DNTTIP1, DNTTIP2, DOCK1, DOCK10, DOCK11, DOCK2, DOCK4, DOCK5, DOCK7, DOCK8, DOCK9, DOHH, DOK1, DOK3, DOK4, DOK5, DOK6, DOK7, DOLK, DOLPP1, DONSON, DOP1A, DOP1B,
DORIP1, DOT1L, DPAGT1, DPCD, DPEP2, DPF1, DPF2, DPF3, DPH1, DPH2, DPH3, DPH5, DPH6, DPH7, DPM1, DPM3, DPP3, DPP4, DPP7, DPP8, DPP9, DPPA4, DPY19L1, DPY19L2, DPY19L3,
DPY19L4, DPY30, DPYD, DPYSL2, DPYSL3, DPYSL4, DPYSL5, DQX1, DR1, DRAM1, DRAM2, DRAP1, DRAXIN, DRC10, DRC12, DRC2, DRC3, DRC4, DRC5, DRC8, DRC9, DRD1, DRD2, DRD4, DRG1,
DRG2, DRGX, DROSHA, DSC2, DSC3, DSCAM, DSCAML1, DSCC1, DSCR4, DSCR8, DSE, DSEL, DSG2, DSG3, DSN1, DSP, DST, DSTN, DSTYK, DTD1, DTD2, DTL, DTNA, DTNB, DTNBP1,
DTWD1, DTWD2, DTX1, DTX3, DTX3L, DTX4, DTYMK, DUOX1, DUOX2, DUOXA1, DUOXA2, DUS1L, DUS2, DUS3L, DUS4L, DUSP1, DUSP10, DUSP11, DUSP12, DUSP14, DUSP15, DUSP16, DUSP18, DUSP19, DUSP2,
DUSP22, DUSP23, DUSP28, DUSP3, DUSP4, DUSP5, DUSP6, DUSP7, DUSP8, DUT, DVL1, DVL2, DVL3, DXO, DYM, DYNC1H1, DYNC1I2, DYNC1LI1, DYNC1LI2, DYNC2H1, DYNC2I1, DYNC2I2, DYNLL1, DYNLL2, DYNLRB1,
DYNLRB2, DYNLT1, DYNLT2, DYNLT2B, DYNLT3, DYNLT4, DYNLT5, DYRK1A, DYRK1B, DYRK2, DYRK3, DYRK4, DYSF, DZANK1, DZIP1, DZIP1L, DZIP3, E2F1, E2F2, E2F3, E2F4, E2F5, E2F6, E2F7, E2F8,
E4F1, EAF1, EAF2, EAPP, EARS2, EBAG9, EBF1, EBF2, EBF3, EBF4, EBI3, EBNA1BP2, EBPL, ECD, ECE1, ECE2, ECEL1, ECH1, ECHDC1, ECHDC2, ECHS1, ECI1, ECI2, ECPAS, ECRG4,
ECSIT, ECT2, ECT2L, EDARADD, EDC3, EDC4, EDEM1, EDEM2, EDEM3, EDF1, EDIL3, EDN1, EDN2, EDNRA, EDRF1, EEA1, EED, EEF1A1, EEF1AKMT1, EEF1AKMT2, EEF1AKMT3, EEF1AKMT4, EEF1AKMT4-ECE2, EEF1B2, EEF1D,
EEF1E1, EEF1E1-BLOC1S5, EEF1G, EEF2, EEF2K, EEFSEC, EEIG1, EEIG2, EEPD1, EFCAB11, EFCAB12, EFCAB13, EFCAB14, EFCAB5, EFCAB6, EFCAB7, EFCAB8, EFCC1, EFEMP2, EFHB, EFHC1, EFHD1, EFHD2, EFL1, EFNA1
